Disease: Diabetic wound
Species: Homo sapiens
Database: DisGeNET, all sources
UMLS: C4728046
Class: Disease or Syndrome

Score below 0.1, mostly text-mined (72):
MMP9, VEGFA, KDR, NTS, AGER, FOXO1, GABPA, MFGE8, MMP8, NFE2L2, PIK3CA, PIK3CB, PIK3CD, PIK3CG, PTPN1, TGFB1, KEAP1, AKT1, CDC25C, CCN2, GADD45A, DEFB4A, DMBT1, DSG3, EGF,
ESR2, FGF7, FN1, GJA1, GZMB, HIF1A, IGF1, LGALS7, MMP1, PAEP, PGF, PPARG, MAPK3, MOK, SERPINB3, CXCL12, SLC5A2, SP1, ZEB1, TNF, VEGFC, CXCR4, SCG2, MSC, GPNMB,
CD93, SIRT3, SIRT1, IL37, ANGPTL4, EGLN1, TET2, DEFB103B, SETDB2, NLRP3, MIR146A, MIR200B, MIR21, MIR210, MIR23A, MIR29A, MIR296, DEFB103A, MIR335, LGALS7B, DEFB4B, MIR5591
